Organism: Homo sapiens
Source: Enrichr library lncHUB lncRNA Co-Expression
Set type: genes whose expression correlates most with the named gene across public RNA-seq samples
Resource: https://amp.pharm.mssm.edu/lnchub/

Genes (100):
ADAM17 ADAMTS20 ALG1L1P ATP1B3 BICD2 BMAL2 BRIX1 C12orf56 CDC45 CDCA4 CERS3 CFAP251 CKAP2L CLCA2 CLMB CNGB3 CSAG2 CSAG3 DDIAS DSC3 DSG3 DUSP11 DUSP7 FANCE FAT2
FBXO45 FSCN1 FZD6 GJB3 GJB5 GJB6 GJB7 GLRX3 GNA15 GPC1 GPR87 HAS3 HROB IGF2BP3 IRF6 KCMF1 KLC3 KPNA4 KRT17 KRT5 KRT6A LSG1 MAGEA11 MAGEA2 MAGEA2B
MAGEA3 MAGEA6 MAGEA9 MAGEA9B MAPK6 MEMO1 MICALL1 NCAPH NECTIN1 NIP7 OR56B4 OR6C70 PARD6G PCYT1A PDCD10 PEDS1 PERP PKP1 PNO1 POU6F2 PSMD11 PSMD2 PTHLH RAET1L REEP4
RIOK1 RNASE10 RNF168 S100A2 SACK1B SDC1 SERPINB5 SFN SKP2 SLC2A1 SLC38A2 SNAPC1 SOWAHC SOX15 TDG TMEM154 TMTC3 TP63 TRIM29 TUBA1C ULBP2 WDR53 WNT7B XXYLT1 ZFP64

Gene set: G2E3-AS1
